Organism: Mus musculus
Source: Enrichr library TRRUST Transcription Factors 2019
Set type: curated targets of a transcription factor
Resource: https://www.grnpedia.org/trrust/

Genes (15):
- Acaca (acetyl-Coenzyme A carboxylase alpha)
- Acacb (acetyl-Coenzyme A carboxylase beta)
- Acc (anterior capsular cataract)
- Fasn (fatty acid synthase)
- Fas (Fas cell surface death receptor)
- Gpam (glycerol-3-phosphate acyltransferase, mitochondrial)
- Ins1 (insulin I)
- Ins2 (insulin II)
- Mafa (MAF bZIP transcription factor A)
- Gck (glucokinase)
- Mstn (myostatin)
- Pdx1 (pancreatic and duodenal homeobox 1)
- Pklr (pyruvate kinase liver and red blood cell)
- Scd1 (stearoyl-Coenzyme A desaturase 1)
- Txnip (thioredoxin interacting protein)

Set: MLXIPL mouse
